# Medullary thymus epithelial cell, Thymus

Organism: Homo sapiens
Source: CellMarker 2.0
Tissue: Thymus
Condition: normal

Marker genes (3):
- PTPRC (protein tyrosine phosphatase receptor type C): reported as CD45; experiment (PMID 24084687)
- EPCAM (epithelial cell adhesion molecule): experiment (PMID 24084687)
- CDR2 (cerebellar degeneration related protein 2): experiment (PMID 24084687)

Papers: Isolation of myeloid dendritic cells and epithelial cells from human thymus. Journal of visualized experiments : JoVE 2013 (PMID 24084687)
